Organism: Homo sapiens
Source: ChEA3 tissue library, heart
Content: genes co-expressed with the factor in samples of this tissue

Co-expressed genes (300):
CIMIP2A, FSCN3, HOXA13, RP11-758I14.3, RNASEK-C17orf49, FOXQ1, CAPN12, MMACHC, RSPH9, RP11-290O12.1, CTD-2192J16.22, EIF5AL1, APOC1P1, B3GNT4, S100Z, CCDC74BP1, GTF2IRD1P1, MTATP8P1, NEUROD2, DEGS2, TTC22, RP11-468E2.2, DDTL, RPL23AP31, LDLRAD2,
RSPO2, SH2D7, POU5F1B, GPR37L1, NACA4P, ATP6V1C2, C1orf56, CATSPERH, P2RY11, PRAC1, SNX22, SLC19A1, MED15P9, RP11-341N2.5, CLDN10, AC009245.3, RPL23AP57, TFAP2A, RPS28, GATC, CRH, RPL23AP61, PITX1, BRF2, PSMC1P10,
CNTD1, B3GAT2, RAD9A, KMO, FGF23, RP11-356M20.2, GPR87, CST4, P2RX5-TAX1BP3, CLDN22, RP11-179A10.2, CXCL14, EME1, RPLP1, RP11-312J18.5, RPL10AP6, RPS19, CTB-96E2.2, MAGEA3, ERN2, FOXP3, DOC2A, RP11-38O23.4, SYCE1L, RPSAP48,
RP1-296G17.3, ZBED2, RPL17-C18orf32, DMRT1, RPL37A, CCDC152, HPCA, CLUL1, RPS27A, RP1-292B18.1, ATP12A, PRICKLE4, RPS23, PCMTD1P7, RPS2P7, NKAIN4, CMTM7, GPR83, CABP7, EGFL8, TBCA, PLD4, GRIN3B, DEFA6, PABPC3,
CENATAC, PDZD7, KLLN, NUDT17, GSTA3, HPGD, RPS14, HOXD13, AP000568.2, CLEC1B, SNRPB2, TXNDC17, PFDN4, GCC1, SNRPF, SYCP3, GS1-393G12.13, DLX6, EGFL6, UNC93A, S100A14, SLC30A8, TPM4P1, RPL23AP38, PROSER2,
NAP1L1P3, RPL36A, AMZ2P1, RP11-561B11.2, XCL1, NR1I3, RPS2P55, DLX5, GS1-309P15.4, RPL34, RNF39, RPL31P11, EIF2S2P3, XAGE2, PDGFA, GGACT, CENPW, SPAG8, RPA3, RP11-350G24.2, SNX6P1, SST, CCN6, RPL38, TRMT112,
RPL12P13, DMRTA2, PCMTD1P2, CASKIN1, ST13P12, TVP23A, NLRP8, TNIP3, C5orf63, HMGN1P38, EPSTI1, RP11-529J17.3, NOG, LYPD4, WNT16, LRRC75A, RP5-928E24.4, RP11-804M7.1, RPL37, RPL31P63, TMEM229A, RP11-435I10.4, TMEM92, ZNF428, RPS26,
PTRHD1, DPP10, RPL23AP46, BEX5, SNRPG, SEM1, HMGB1P5, TREH, SCML2P1, CTSE, NSUN5P2, CALY, GLCCI1, COMMD6, AL928654.7, IL18BP, RPL35A, AC133965.1, DAQB-143M3.10, PNRC2P1, HOXD11, NECTIN4, RPL21P134, GGTLC2, SDR16C5,
FGF20, CLVS1, TMEM79, RPL41, POLR2E, CETN3, AC005795.1, RBIS, PHYKPL, RPL31, CAMLG, GATA3, NSA2, CTD-2062F14.2, SPDYA, AGBL5, RP11-1099M24.7, TMA7, PCDHA1, BOLA2, SRP14, FIMP1, TOMM20L, XXBAC-BCX105D18.9, ARSG,
SLC6A15, PCDHA12, C1D, NUCKS1P1, DMRT3, KLK2, MCMDC2, HSH2D, RP11-366M4.1, FGFBP1, CNIH4, ECEL1P2, BLOC1S4, SETD6, PET100, RP11-49K24.6, NCR1, H3-5, SLC4A5, CTC-479C5.12, PHLDA2, TMA16, RP11-112J1.1, RPS3, PLAC8,
SUPT3H, PTCD1, GPR62, PRRG3, METTL5, AJAP1, OXGR1, ZNF736P9Y, TFPI2, RPL27A, TNFSF15, RP11-486M3.3, RP11-367E12.4, CYB5A, TSEN34, RP11-324H7.1, MIF4GD, PAGE4, PCDH11Y, RPS6P22, RP11-329N22.2, POMP, FAM133DP, TOMM7, LSM8,
PPT2-EGFL8, MNX1, SPATS2L, GJB1, SNRNP27, CCNI2, LCMT2, GSTA2, RPSAP4, NPB, AC007906.1, CD72, SERP1, ARG2, CALML4, AICDA, TMEM200B, NODAL, IER3IP1, RPS3AP46, EIF2S2, RPS27L, RPS21, RP11-315D16.2, NSUN5

Transcription factor: NEUROD1 (neuronal differentiation 1)
